Motor Neurons
Mus musculus, miEAA, miRWalk Organs mature

microRNAs (3):
mmu-miR-128-3p mmu-miR-17-5p mmu-miR-206-3p
